microRNA: cfa-miR-8883
Species: Canis lupus familiaris
Database: miRDB v6.0
Method: targets predicted by MirTarget, scored from 50 to 100; a score above 80 is most likely real

Predicted targets, score 80 to 90 (30):
AMER1, BFSP1, BNIP1, CCDC170, CREB3L1, DUSP22, FAM193A, GJC3, HSD17B4, IFT88, IKZF3, KLF17, MCM3, NKTR, OLFML2A, PDE6A, PEG10, PER2, PGLYRP1, SLC29A4, SNF8, SPRY3, TATDN2, TEX264, TJP1,
TMEM38A, TMEM81, TMPRSS3, TXNDC16, ZNF346

Predicted targets, score 90 to 100 (14):
CNTN4 PHB1 BATF2 AZIN1 LIMD1 TMEM198 BPNT1 ERG28 HSBP1L1 SLC24A2 DNAAF9 KIAA0513 CHRM3 IQSEC3

Transcript models since retired from RefSeq, score 80 or more (87):
XM_003640134, XM_005615517, XM_005618761, XM_005618762, XM_005618763, XM_005618764, XM_005618769, XM_005618770, XM_005618771, XM_005619241, XM_005619726, XM_005619728, XM_005619729, XM_005619730, XM_005622692, XM_005623403, XM_005623404, XM_005624548, XM_005625373, XM_005627842, XM_005631499, XM_005632244, XM_005633820, XM_005634227, XM_005634272,
XM_005634273, XM_005634274, XM_005634301, XM_005634760, XM_005634761, XM_005634765, XM_005634849, XM_005634850, XM_005635564, XM_005635925, XM_005635927, XM_005636080, XM_005639968, XM_005639970, XM_005641560, XM_005641561, XM_005641562, XM_005642050, XM_005642445, XM_014106537, XM_014106538, XM_014106573, XM_014107434, XM_014108020, XM_014108288,
XM_014108604, XM_014111561, XM_014111651, XM_014111652, XM_014111698, XM_014111699, XM_014111701, XM_014112560, XM_014112562, XM_014112712, XM_014112713, XM_014112714, XM_014112791, XM_014112795, XM_014112796, XM_014112798, XM_014113152, XM_014113397, XM_014115906, XM_014116474, XM_014116599, XM_014116757, XM_014117634, XM_014117785, XM_014118244,
XM_014118509, XM_014121205, XM_014121656, XM_014121657, XM_014121658, XM_534635, XM_538105, XM_542722, XM_546269, XM_843529, XM_848332, XM_863127
